Organism: Macaca mulatta
Source: Gene Ontology annotations
Aspect: biological process
Evidence codes: IEA electronic annotation

Genes annotated directly (1):
- CDC20 (cell division cycle 20): involved in, IEA

GO term: metaphase/anaphase transition of meiosis I
The cell cycle process in which a cell progresses from metaphase to anaphase as part of meiosis I.
Identifier: GO:1990949
Synonyms: meiosis I metaphase/anaphase transition
Parent terms: is a metaphase/anaphase transition of meiotic cell cycle; is a meiosis I cell cycle process
